PMC8136131-12950 2021 284 MOESM1 ESM.xls-vs IPF-26 Common Elements In Esomeprazole-UP And IPF-UP
Homo sapiens, Enrichr library Rummagene signatures

Study: PMC8136131
Set type: gene sets mined from supplementary tables of open-access papers
Resource: https://rummagene.com/

Labelled up (27):
PDLIM4 ITGB4 TNFRSF12A SPAG4 PMEPA1 SMAD3 AEN SLC7A1 STEAP1 SFN TSPAN1 RELB ANXA10 CDH2 ALDH3A1 BAG2 RFK BCL3 TNFAIP3 IER3 CNIH3 GNL3 MLLT11 LY9 MEX3C
STEAP1B DYRK3
